# Hyperglycemia MP:0001559

Organism: Mus musculus
Source: Enrichr library MGI Mammalian Phenotype Level 4 2024
Set type: genes associated with a phenotype
Resource: http://www.informatics.jax.org/

Genes (94):
a, Adipoq, Adipor1, Adipor2, Adra1b, Afmid, Agpat2, Akt2, Aldh1b1, Alms1, Angptl6, Arfgef3, Bmal1, Bscl2, Cacna1e, Cav1, Cdk4, Clock, Col5a3, Cpe, Crh, Crtc1, Ctf1, Ctsb, Ctsl,
Ctss, Dnajc3, Eif2ak3, Fgl1, Ghr, Gipr, Glis3, Glo1, Hnf1a, Hnf1b, Hprt1, Htr2c, Ide, Ildr2, INS, Insl5, Insr, Irs2, Ldlr, Lep, Lepr, Lipe, Manf, Gck, Mbd2,
Mc4r, Mfap2, Mgat4a, Mir10b, Mir375, Myd88, Ncoa3, Neurod1, Nkx2-2, Nmu, Npy1r, Oca2, Pck1, Pdcd1lg2, Pdx1, Pik3r1, Plscr3, Pparg, Prkaa2, Pttg1, Rab37, Rapgef3, Rbm4, Rbm4b, Rps6kb1,
Sec61a1, Serpine1, Sgms1, Sh2b1, Sim1, Sirt3, Slc2a2, Slc2a4, Snap25, Sqstm1, Stxbp3, Tgm2, THUMPD3-AS1, Tlr3, Trarg1, Trh, Trp53inp1, Wfs1, Wrn
